Transcription factor: ZNF37A (zinc finger protein 37A)
Species: Homo sapiens
Database: ChEA3 tissue library, breast
Content: genes co-expressed with the factor in samples of this tissue

Co-expressed genes (300):
PEAK1, INTU, ADAM32, NOPCHAP1, ARHGAP28, FBXO15, CCDC144BP, ZSCAN30, LCLAT1, RPAP2, ZNF471, CCDC144A, MIPOL1, ODF2L, FRK, KPNA5, SHPRH, CFAP69, ASB3, ANKRD36BP2, MTRFR, CLN5, TMEM212, TBC1D32, FAM228B,
WDPCP, ALG11, XRCC2, HTN1, FGF13, TIGD1, CYP46A1, ZNF280D, SULT1B1, ORC4, ASTN2, STK33, BLOC1S6, IGFL4, PUS7L, CCDC30, FCRL5, CCDC169, SPTLC3, MYLK3, CYB5R4, SLFN12L, TMEM45A, ZNF562, CCDC125,
PCDHA4, FAM241A, FSIP2, ERVW-1, TMEM182, ATXN3, TCAF2, EPPIN, PLEKHA5, ZNF37BP, ATP9B, KLRD1, CCDC122, ZNF493, CYP3A5, GADL1, ZNF519, TOGARAM2, UGGT2, UNC80, ATP10B, EYS, CCDC90B, AL023806.1, WTIP,
AP002962.1, TMC2, HLA-DQA1, KIAA1328, EFCAB3, TCTN1, STARD9, CSPG4P12, SLC38A6, PARP15, B4GALNT2, PGM5P2, EFCAB6, RP11-153M7.3, THUMPD1, RP11-484L7.2, CDKL5, RP11-749H20.3, ZNF670-ZNF695, SHISA9, SPINK9, CRYBB2P1, OPHN1, ZNF480, ZNF445,
ACOT11, CAPS2, REL, POLR1HASP, ADAMTSL3, KATNAL2, GLIPR1L2, RP11-455G16.1, PGBD2, ADCY2, ABCC9, FBXL2, NME7, ANKRD20A19P, TFPI, LDHAL6CP, MORC4, SFT2D2, MAB21L3, ARHGAP15, C4orf36, INO80C, TPH2, AKR1B15, DYNAP,
CCDC171, APOL4, ZNF891, GYG2P1, SCART1, USP33, ICE2, RP11-536C10.3, ZNF621, CYB5R5, TTC34, KCNV1, GSG1, REXO1L1P, XKR9, AC008072.1, HTN3, C4BPB, AF111168.1, AC156455.2, NEDD4, PPP5D1P, CMSS1, EPB41L4A, CTD-3006G17.2,
FRRS1L, CECR7, RP11-453N18.1, ZKSCAN3, SZT2, STK3, ACSM2A, RP11-504P24.3, ZNF829, REDIC1, ALPK1, MTO1, MCF2L2, ARL10, GNRHR2, LINC00680, ANKRD20A3P, LYRM7, PPIP5K2, EP400P1, BCO2, SCD5, AC073333.1, ZC3H11D, DDHD1,
TEX35, HELB, MYOM3, ASPA, CIBAR2, CACNB4, SPATA6L, DNAAF4, FER, ZNF506, CYSLTR1, UNC13C, RP5-1000K24.2, CROCCP3, ALG9, AC009060.1, RP11-169L17.3, RASEF, TPRXL, GALR1, GRAMD4P3, COL28A1, TMEM236, TBC1D8B, AL354822.1,
REV3L, DNAL1, SLC9A4, EFHC1, CFLAR, OLA1P3, LRTM3, ZNF430, SLC35E3, RDH16, AGO3, FAM106A, LRIG2, RGR, CA5A, MED9, NPAP1, DELEC1, RPS6KA5, AC007326.1, IQCF3, PATE4, ZNF571, FOXD4L5, ABCA9,
MOSPD2, DNAJC10, RP11-111M22.2, MRPS5, HERC2P8, RP11-526A4.1, TEX9, RP11-74M13.4, MMS22L, CTD-2311M21.2, FTO, KIAA2012, HYKK, SRD5A1, GSTO2, RP11-47I22.4, L2HGDH, SYCP1, ZNF383, ZNF765, AC109486.1, KIR3DX1, DNAH6, HERC2P5, TMEM192,
PXYLP1, TRMT9B, SMIM31, ZNF154, POU5F2, ZNF793, HHLA1, PCSK5, CDH8, ZNF200, SHC4, ZNF429, WFDC11, CATSPER2, EFCAB12, CCT6B, TECRL, SPP2, AL136097.1, DPY19L2P2, ARHGAP22, THAP6, SLC4A5, TMEM106B, CORIN,
AC008565.1, AC000367.1, PIGP, TPM3P9, LRRK1, ROCK1P1, RNF125, ZNF667, YAF2, CTCFL, UGT8, AC004813.1, RPL23AP82, KLHL33, HSD17B2, ZNF440, PACRGL, ANGEL2, CSTPP1, LECT2, ZNF8, DUSP18, ACSM2B, CFAP92, AAK1
